Organism: Mus musculus
Source: miEAA, miRWalk GO mature

microRNAs (5):
- mmu-miR-1a-3p
- mmu-miR-181a-5p
- mmu-miR-362-5p
- mmu-miR-9-5p
- mmu-miR-15a-5p

microRNA set: GO0030104 water homeostasis
